Organism: Homo sapiens
Source: ChEA3 tissue library, brain
Content: genes co-expressed with the factor in samples of this tissue

Co-expressed genes (300):
RP11-788M5.3, RPS23P6, OR51A6P, OR10J8P, HCG27, OR2D3, AC092642.1, MTCO1P48, AC007679.4, ARL14, TTC39A, SCGB1A1, PADI1, KRT8P42, AMYP1, RP3-425P12.4, DNTT, TECTA, C1orf185, RPL23AP1, PLCXD2, KLHL1, ADAMTS13, EPHA8, TCEA1P4,
CCL5, SSTR1, OSBPL10, MFSD6, EN1, CIMIP2C, RALYL, SLC18A2, MTND4P12, SLC6A3, RESP18, ZNF541, IL15RA, ABHD12, RET, TMEM255A, GLULP5, ANKRD20A8P, RSPO4, LPO, FNDC9, KLHL21, RPUSD1, LL0XNC01-16G2.1, CYGB,
GOLGA6L7, DHX58, RAB36, AC013262.1, FKBP4P7, AC116050.1, PRKG2, CHSY3, PDZD8, CPEB1, RP11-973N13.2, FBXO25, DRD2, ANKRD20A1, PEBP4, RNF144B, SLC29A3, FAM43B, CHRNA4, GABRB1, OR7E15P, TH, RP11-404K5.2, EFHD2, ALDH1A1,
PNMA3, FAM184A, TIMM17B, XK, CELF4, RIPOR1, MAP1LC3B, LKAAEAR1, HSD3BP2, GOLGA6L2, EMB, OCRL, NME7, ARHGAP26, ACD, RP11-54C4.2, RHBDD2, TBC1D13, POFUT2, HTR2A, KCNJ6, WDR45, GJB6, NAP1L2, EXTL1,
B4GALNT1, PPP1R3E, NME5, ASAH2, C5orf63, PCDHA13, PI4KB, GARNL3, RNF208, KCNJ1, SYNGR3, ATP5F1D, GLT1D1, TMEM117, FLCN, MT-CO2, PITHD1, CYB5R1, SV2C, MYLIP, RP11-486A14.1, SCOC, CALY, NRXN3, ATP6V0B,
SMIM13, DNER, SLITRK4, ASTN1, F7, GOLGA8N, AHI1, SLC1A1, RP11-566K19.5, YIPF4, DNAJC27, RP11-340E6.1, EXOSC6, RGS6, OR2A42, RP13-492C18.1, BUB3, CCDC24, MGAT4D, ACOT4, CALN1, VAMP2, SYBU, HNRNPA1P40, SNCB,
VWC2, GABBR2, PYDC1, SLC2A13, KIF3B, CTD-2290C23.1, SNX10, FBXO36P1, KRT18P50, WDR37, RP11-570J4.1, PRMT8, RCAN2, SCUBE1, HCN4, DMRTC1B, RIMS2, ERO1B, RP11-331G2.6, UCHL1, TMEM130, KB-1090H4.2, SNCA, MYH14, SMIM10L2B,
KCNJ12, NR4A2, TXNRD3, PPP1R3F, EIF5A2, MTG2, TEX13D, CCDC85A, ATP6V1B2, KRT18P55, CMPK1, SV2A, TRPM2, NPTN, NTSR2, DDC, IFI27L2, KLC1, SGCD, RPL7P2, PABPC1L2B, BTC, CSDC2, RAB12, ITPK1,
MTATP6P1, CPEB3, RUNDC3B, ABHD17AP3, CEACAM16, DGCR6, ULK2, ABCA6, TMEM200C, DYNC1I1, TBC1D2, FOXA1, CTAGE14P, GTF2IRD1P1, BAG2, YPEL3, USP50, DCAKD, C2CD4C, RP11-536P16.2, GPD1L, SLC12A3, DNAJC6, INMT, RAB6A,
GAL3ST3, GSG1L, ANKRD35, ZFP92, RIMBP2, SLC10A4, ANKRD13D, PLPP7, PNMA8B, CHST1, TMEM229B, SCAF1, GPR37L1, RP11-366M4.17, CORO6, BASP1, AMPD3, TRAPPC14, THY1, EEIG1, REEP1, POLRMT, EPM2AIP1, ANKRD29, RAB3C,
NDFIP1, OGDHL, KIF26B, UBE2J1, PPP4R4, AC007325.4, MAP2K4, USP5, ZNF815P, MXI1, CHRNB3, SGSM1, CD82, LTBR, DNASE1L2, GP1BB, ARHGEF28, F8A1, AL354828.2, KCNN3, SIN3B, GBE1, MAPRE3, NRG4, ADAP1,
YWHAB, PBX1, ENTPD6, NBL1, QDPR, ASGR2, RP11-306K13.1, ARL6, SARAF, FABP6, IRAG1, CDK5R2, MYL5, SLC49A3, LANCL3, KIAA1191, AMFR, RP3-323B6.1, DLGAP3, ZCCHC17, NR3C2, FAM163B, AGTR1, NDUFA10, C2orf42

Transcription factor: FOXD4L6 (forkhead box D4 like 6)
